Organism: Canis lupus familiaris
Source: miRDB v6.0
Method: targets predicted by MirTarget, scored from 50 to 100; a score above 80 is most likely real

Predicted targets, score 80 to 90 (99):
AADACL3, ABCB9, ACSM5, ALG9, ARHGAP12, ARMC8, ARRDC4, ATAD3A, ATL3, ATXN10, BCORL1, BLID, BMI1, CA10, CA12, CA7, CACNB2, CASC3, CD300LG, CIPC, CLDN18, CLPP, DHRS11, DHRS9, ERC2,
FAAP24, FAM184A, FBXO33, GRIA3, GYS1, H3-3B, HERC3, HIC1, HYCC2, ISL1, JAG1, KIAA1210, LASP1, LBH, LOC482938, LRBA, MAPKAPK3, MCF2L, MOSPD3, MSL1, MTMR10, NEUROD6, NSD1, NXT2, OPA1,
OSBP2, OSBPL10, OTULIN, PDE10A, PDGFRA, PHB1, PHF24, PHF6, PLAGL2, POGLUT1, PPFIA2, PTPN9, RAD51D, RELN, RESF1, RETREG3, RGL2, RNF38, RNGTT, SAMD10, SASH1, SCAF11, SH3BGRL2, SLC6A1, SNAP25,
SNX12, SOCS5, SOCS6, SOHLH2, SP1, ST6GALNAC3, STIM2, TIGAR, TMEM25, TMEM39A, TMEM64, TPK1, TPM4, TRIL, TTC9, UBE2W, USP42, VPS4B, WNK1, YWHAB, ZFP36L1, ZNF143, ZNF462, ZNF827

Predicted targets, score 90 to 100 (52):
- ANKS1A (ankyrin repeat and sterile alpha motif domain containing 1A)
- BAG2 (BAG cochaperone 2)
- BLOC1S5 (biogenesis of lysosomal organelles complex 1 subunit 5)
- CCNT2 (cyclin T2)
- CDH24 (cadherin 24)
- CDIP1 (cell death inducing p53 target 1)
- CDS1 (CDP-diacylglycerol synthase 1)
- CLEC3A (C-type lectin domain family 3 member A)
- CREBL2 (cAMP responsive element binding protein like 2)
- CXADR (CXADR Ig-like cell adhesion molecule)
- DCUN1D4 (defective in cullin neddylation 1 domain containing 4)
- DTX4 (deltex E3 ubiquitin ligase 4)
- ECE2 (endothelin converting enzyme 2)
- EIF2S2 (eukaryotic translation initiation factor 2 subunit beta)
- GABRA6 (gamma-aminobutyric acid type A receptor subunit alpha6)
- GAL3ST4 (galactose-3-O-sulfotransferase 4)
- GCC1 (GRIP and coiled-coil domain containing 1)
- GPAM (glycerol-3-phosphate acyltransferase, mitochondrial)
- MIPOL1 (mirror-image polydactyly 1)
- MOB1B (MOB kinase activator 1B)
- NEK2 (NIMA related kinase 2)
- NEMP1 (nuclear envelope integral membrane protein 1)
- NEO1 (neogenin 1)
- PAIP2 (poly(A) binding protein interacting protein 2)
- PDCD10 (programmed cell death 10)
- PDE1C (phosphodiesterase 1C)
- PDE7B (phosphodiesterase 7B)
- PDHX (pyruvate dehydrogenase complex component X)
- PDIA5 (protein disulfide isomerase family A member 5)
- PLK2 (polo like kinase 2)
- PRKAA2 (protein kinase AMP-activated catalytic subunit alpha 2)
- RAB4A (RAB4A, member RAS oncogene family)
- RNF144A (ring finger protein 144A)
- RNF182 (ring finger protein 182)
- SCAI (suppressor of cancer cell invasion)
- SEC22A (SEC22 homolog A, vesicle trafficking protein)
- SEC24A (SEC24 homolog A, COPII coat complex component)
- SFXN2 (sideroflexin 2)
- SLC39A13 (solute carrier family 39 member 13)
- SPG21 (SPG21 abhydrolase domain containing, maspardin)
- SPTY2D1 (SPT2 chromatin protein domain containing 1)
- SREK1 (splicing regulatory glutamic acid and lysine rich protein 1)
- SRGAP2 (SLIT-ROBO Rho GTPase activating protein 2)
- SS18 (SS18 subunit of BAF chromatin remodeling complex)
- SUCLG2 (succinate-CoA ligase GDP-forming subunit beta)
- SZRD1 (SUZ RNA binding domain containing 1)
- TMEM167A (transmembrane protein 167A)
- TMTC2 (transmembrane O-mannosyltransferase targeting cadherins 2)
- UBR5 (ubiquitin protein ligase E3 component n-recognin 5)
- UGT8 (UDP glycosyltransferase 8)
- UNC13C (unc-13 homolog C)
- VEGFC (vascular endothelial growth factor C)

Transcript models since retired from RefSeq, score 80 or more (282):
XM_005628693, XM_014117902, XM_014111896, XM_005624417, XM_005621118, XM_005623340, XM_014120341, XM_014120339, XM_014111544, XM_005633661, XM_548205, XM_014115738, XM_544331, XM_014108345, XM_005626383, XM_014119365, XM_014111988, XM_005641699, XM_014110395, XM_014106732, XM_014114031, XM_014107884, XM_005634364, XM_005627242, XM_005635077,
XM_005615565, XM_014109516, XM_003638950, XM_548191, XM_014111894, XM_005634849, XM_014122318, XM_005626172, XM_014111369, XM_014108327, XM_014122433, XM_005624958, XM_846157, XM_014107742, XM_005617015, XM_005624416, XM_014111987, XM_005621807, XM_014113112, XM_005627039, XM_014111992, XM_005626382, XM_005621600, XM_014117999, XM_014114028,
XM_005627035, XM_005636107, XM_014111898, XM_014113107, XM_845704, XM_005627244, XM_014108342, XM_014111948, XM_014108790, XM_014113092, XM_005637356, XM_014118795, XM_005641793, XM_005625456, XM_014119366, XM_014115014, XM_005616779, XM_014121300, XM_014117906, XM_014117656, XM_005630097, XM_014121029, XM_005634327, XM_014111895, XM_014109028,
XM_005636108, XM_005638070, XM_014116491, XM_014115492, XM_533705, XM_014120180, XM_014122317, XM_014108786, XM_005627243, XM_005626387, XM_541146, XM_014111993, XM_005636998, XM_014122454, XM_014117903, XM_005623794, XM_005622942, XM_014116492, XM_014106462, XM_005634595, XM_014108326, XM_005634594, XM_014113379, XM_014110282, XM_005617089,
XM_014117068, XM_014107881, XM_005623793, XM_014114029, XM_005626385, XM_014109626, XM_005621479, XM_014111499, XM_005616773, XM_014106579, XM_014108329, XM_014109627, XM_005638071, XM_005621481, XM_014119368, XM_005626811, XM_014111319, XM_005630098, XM_014117655, XM_534828, XM_014119796, XM_544689, XM_005638767, XM_843419, XM_848443,
XM_014107886, XM_014106463, XM_005617203, XM_845216, XM_005634593, XM_005628184, XM_005621117, XM_014106726, XM_014108332, XM_005623743, XM_014118801, XM_014118799, XM_014106731, XM_014108421, XM_005628337, XM_545115, XM_014109570, XM_014111991, XM_014113096, XM_005626389, XM_014117908, XM_014106734, XM_005638181, XM_014111989, XM_548338,
XM_014107931, XM_014116101, XM_014117905, XM_014111315, XM_014122410, XM_014119252, XM_014107805, XM_005615566, XM_014108339, XM_005638517, XM_014111451, XM_005634601, XM_005619167, XM_014121303, XM_847619, XM_005626810, XM_005623339, XM_005636771, XM_005634919, XM_014118027, XM_014106729, XM_005641794, XM_005637726, XM_014108335, XM_848815,
XM_014111897, XM_014118433, XM_005638069, XM_005615596, XM_005618648, XM_850111, XM_014117653, XM_005632294, XM_005616780, XM_005621809, XM_014119901, XM_014112989, XM_014108328, XM_014106728, XM_005627027, XM_005632991, XM_014117654, XM_014117861, XM_014107804, XM_014118028, XM_014107806, XM_014122321, XM_005628183, XM_014122443, XM_850280,
XM_005618840, XM_005634121, XM_014118794, XM_014118800, XM_014108325, XM_014106464, XM_014108334, XM_014114893, XM_014110910, XM_014114030, XM_014119361, XM_005636951, XM_005624841, XM_014106727, XM_014114656, XM_014111515, XM_014122319, XM_003431802, XM_005622943, XM_005630028, XM_848200, XM_005633239, XM_535270, XM_538102, XM_014122316,
XM_005626816, XM_005638519, XM_014114988, XM_005636996, XM_005626384, XM_014113099, XM_005634850, XM_014120340, XM_005619165, XM_014115135, XM_014122322, XM_014122811, XM_014117904, XM_005619169, XM_014117922, XM_005628338, XM_014108333, XM_014113109, XM_014112648, XM_005620893, XM_014108340, XM_005623758, XM_014107932, XM_005617014, XM_005619168,
XM_014111485, XM_005626388, XM_005615425, XM_014107455, XM_545688, XM_014117907, XM_005621483, XM_014120861, XM_005627037, XM_014108331, XM_014106733, XM_014108330, XM_005626381, XM_005626815, XM_005626529, XM_014111039, XM_005638180, XM_014108794, XM_005626812, XM_014109628, XM_014122467, XM_014118796, XM_014117881, XM_005616245, XM_014111558,
NM_001003199, XM_005636110, XM_005637724, XM_005627034, XM_014117923, XM_847021, XM_014111041

microRNA: cfa-miR-128
